Organism: Candidozyma auris
Source: Gene Ontology annotations
Aspect: cellular component
Evidence codes: IEA electronic annotation

Genes annotated directly: located in, IEA (9):
FKS1, GLC7, B9J08_000417, ELM1, TAO3, B9J08_001780, RHO1, B9J08_000269, B9J08_000492

GO term: cell cortex of growing cell tip
Any cell cortex that is part of a growing cell tip.
Identifier: GO:1902716
Synonyms: cell cortex of growing cell end
Parent terms: is a cell cortex of cell tip; part of growing cell tip
